Congenital Hypoplasia Of Lung
Homo sapiens, Harmonizome dataset DisGeNET Gene-Disease Associations

Link: https://www.disgenet.org/browser/0/1/0/C0265783
Set type: disease
Association: gene-disease associations curated from genetic association studies
Measurement: genetic association by data aggregation from genome-wide association and other genetic association studies

Genes (169):
AARS2, ACE, ACTA1, ADGRG6, AGT, AGTR1, ALG9, APOE, ASCC1, ATP5F1A, BICC1, BMPER, BNC2, CC2D2A, CCND1, CD44, CDC45, CDH10, CEP120, CEP55, CFL1, CHRNA1, CHRND, CHRNG, COL2A1,
COQ7, CRB2, CST3, DHCR7, DICER1, DISP1, DOK7, DONSON, DYNC2H1, DYNC2I1, DYNC2I2, EFNB1, EGF, EGFR, EPO, ERBB4, ETFA, ETFB, ETFDH, FAM20C, FANCB, FGF10, FGF20, FLNA, FLNB,
FOXA2, FRAS1, FREM2, FSTL1, FUZ, GATA4, GATA6, GHSR, GLDN, GLE1, GLI3, GLIPR1, GREB1L, GRIP1, GSTM1, GSTM2, GSTT1, HACD1, HMMR, HSPG2, IFT80, IFT81, INTU, INVS, ITGA3,
ITGA6, ITGA7, ITGA8, KAT6B, KIAA0586, KLHL40, KLHL41, KRAS, LBR, LCN2, LEP, LHCGR, LIFR, LMNA, LMOD3, LTBP4, MAP3K20, MAPK12, MAPK6, MCTP2, MKKS, MKS1, MUSK, MYH3, MYL2,
MYOD1, MYRF, NDC1, NDST1, NEB, NEK1, NEK8, NEK9, NFIA, NFIB, NIPBL, NKX2-1, NOTCH2, NPHP3, NR2F2, NR3C1, NUP88, PEX1, PHGDH, PIEZO2, PIGN, PIK3CA, PIK3CB, PIK3CD, PIK3CG,
PKD1, PKHD1, PRKCA, PSAT1, PTH1R, RAPSN, RARB, RBM10, REN, RET, ROR2, RYR1, SELENON, SETBP1, SFTPB, SFTPC, SLC25A24, SLC26A2, SPECC1L, STAT3, STRA6, TAPT1, TBX2, TBX4, TBX5,
TCTN3, TGFA, TGFB1, TMEM151B, TMEM258, TMEM94, TNF, TP63, TPM2, TPM3, TRIP4, TTF1, VANGL1, VEGFA, WDR35, WNT3, WNT4, ZFPM2, ZMPSTE24
